GO term: AUU codon-amino acid adaptor activity
Species: Candida albicans SC5314
Database: Gene Ontology annotations
Description: A triplet codon-amino acid adaptor activity that recognizes an AUU codon.
Identifier: GO:0033433
Synonyms: ATT codon-amino acid adaptor activity
Parent terms: is a triplet codon-amino acid adaptor activity
Aspect: molecular function
Evidence codes: ISM sequence model

Genes annotated directly (5):
- tI(AAU)5 (tRNA-Ile): enables, ISM PMID:9023104
- tI(AAU)3 (tRNA-Ile): enables, ISM PMID:9023104
- tI(AAU)4 (tRNA-Ile): enables, ISM PMID:9023104
- tI(AAU)1 (tRNA-Ile): enables, ISM PMID:9023104
- tI(AAU)2 (tRNA-Ile): enables, ISM PMID:9023104
